Organism: Macaca mulatta
Source: Gene Ontology annotations
Aspect: biological process
Evidence codes: IEA electronic annotation

Genes annotated directly: involved in, IEA (4):
STXBP2, SNAP23, STX11, VAMP8

GO term: cytotoxic T cell degranulation
The regulated exocytosis of secretory granules containing preformed mediators such as perforin and granzymes by a cytotoxic T cell.
Identifier: GO:0043316
Synonyms: cytotoxic T cell granule exocytosis; cytotoxic T lymphocyte degranulation; cytotoxic T lymphocyte granule exocytosis; cytotoxic T-cell degranulation; cytotoxic T-cell granule exocytosis; cytotoxic T-lymphocyte degranulation
Parent terms: is a leukocyte degranulation; part of T cell mediated cytotoxicity; part of T cell activation involved in immune response
